nephroblastoma
Rattus norvegicus, Alliance of Genome Resources disease annotations

A kidney cancer that affects the kidneys and typically occuring in children.

Identifier: DOID:2154
Synonyms: bilateral Wilms tumor; childhood renal Wilms' cancer; nephroblastomas; renal Wilms tumor; Wilm's tumor; Wilms tumor
Parent terms: is a kidney cancer; is a Complex and Mixed Neoplasms; is a Hereditary Neoplastic Syndromes
Child terms with annotated genes: Perlman syndrome (1); WAGR syndrome (1); Denys-Drash syndrome (1); renal Wilms' tumor (10); hereditary Wilms' tumor (1)
Evidence codes: IEA electronic annotation; IEP expression pattern

Associated genes (50):
- Erbb2 (erb-b2 receptor tyrosine kinase 2): marker via orthology, IEA based on ERBB2 (Hsa)
- Kit (KIT proto-oncogene receptor tyrosine kinase): marker via orthology, IEA based on KIT (Hsa)
- Vhl (von Hippel-Lindau tumor suppressor): marker, IEP PMID:11880179
- Cdkn2b (cyclin-dependent kinase inhibitor 2B): marker via orthology, IEA based on CDKN2A (Hsa)
- Jup (junction plakoglobin): marker via orthology, IEA based on JUP (Hsa)
- Igf1r (insulin-like growth factor 1 receptor): implicated via orthology, IEA based on IGF1R (Hsa)
- Fzd7 (frizzled class receptor 7): marker via orthology, IEA based on FZD7 (Hsa)
- Top2a (DNA topoisomerase II alpha): marker via orthology, IEA based on TOP2A (Hsa)
- Tp73 (tumor protein p73): implicated via orthology, IEA based on TP73 (Hsa)
- Wt1 (WT1 transcription factor): implicated via orthology, IEA based on WT1 (Hsa)
- Hif1a (hypoxia inducible factor 1 subunit alpha): marker via orthology, IEA based on HIF1A (Hsa)
- Serpinf1 (serpin family F member 1): marker via orthology, IEA based on SERPINF1 (Hsa)
- Abcb1a (ATP binding cassette subfamily B member 1A): marker via orthology, IEA based on ABCB1 (Hsa)
- Igf2r (insulin-like growth factor 2 receptor): implicated via orthology, IEA based on IGF2R (Hsa)
- Wif1 (Wnt inhibitory factor 1): marker via orthology, IEA based on WIF1 (Hsa)
- Six1 (SIX homeobox 1): implicated via orthology, IEA based on SIX1 (Hsa)
- Rest (RE1-silencing transcription factor): implicated via orthology, IEA based on REST (Hsa)
- Dis3l2 (DIS3-like 3'-5' exoribonuclease 2): implicated via orthology, IEA based on DIS3L2 (Hsa)
- Bcl2l1 (Bcl2-like 1): marker via orthology, IEA based on BCL2L1 (Hsa)
- Terc (telomerase RNA component): marker via orthology, IEA based on TERC (Hsa)
- Pax2 (paired box 2): marker via orthology, IEA based on PAX2 (Hsa) | marker, IEP PMID:7937920
- Myc (MYC proto-oncogene, bHLH transcription factor): marker via orthology, IEA based on MYC (Hsa)
- Slc2a1 (solute carrier family 2 member 1): marker via orthology, IEA based on SLC2A1 (Hsa)
- Dicer1 (dicer 1 ribonuclease III): implicated via orthology, IEA based on DICER1 (Hsa)
- Gpc3 (glypican 3): implicated via orthology, IEA based on GPC3 (Hsa)
- Cdk4 (cyclin-dependent kinase 4): marker via orthology, IEA based on CDK4 (Hsa)
- Bmp7 (bone morphogenetic protein 7): marker, IEP PMID:9808158
- Mthfr (methylenetetrahydrofolate reductase): implicated via orthology, IEA based on MTHFR (Hsa)
- Brca2 (BRCA2, DNA repair associated): implicated via orthology, IEA based on BRCA2 (Hsa)
- Stat1 (signal transducer and activator of transcription 1): marker via orthology, IEA based on STAT1 (Hsa)
- Ctnnb1 (catenin beta 1): implicated via orthology, IEA based on CTNNB1 (Hsa)
- Kdm4d (lysine demethylase 4D): marker via orthology, IEA based on KDM4D (Hsa)
- H19 (H19 imprinted maternally expressed transcript): implicated via orthology, IEA based on H19 (Hsa)
- Lin28a (lin-28 RNA binding posttranscriptional regulator A): implicated via orthology, IEA based on Lin28a (Mmu)
- Ptgs2 (prostaglandin-endoperoxide synthase 2): marker via orthology, IEA based on PTGS2 (Hsa)
- Stat3 (signal transducer and activator of transcription 3): marker via orthology, IEA based on STAT3 (Hsa)
- Vegfc (vascular endothelial growth factor C): marker via orthology, IEA based on VEGFC (Hsa)
- Flt1 (Fms related receptor tyrosine kinase 1): marker via orthology, IEA based on FLT1 (Hsa)
- Cxcr2 (C-X-C motif chemokine receptor 2): marker via orthology, IEA based on CXCR2 (Hsa)
- Cdkn2a (cyclin-dependent kinase inhibitor 2A): marker via orthology, IEA based on CDKN2A (Hsa)
- Timp4 (TIMP metallopeptidase inhibitor 4): implicated via orthology, IEA based on TIMP4 (Hsa)
- Tert (telomerase reverse transcriptase): marker via orthology, IEA based on TERT (Hsa)
- Apoc3 (apolipoprotein C3): marker via orthology, IEA based on APOC3 (Hsa)
- Cdkn1b (cyclin-dependent kinase inhibitor 1B): marker via orthology, IEA based on CDKN1B (Hsa)
- Pcna (proliferating cell nuclear antigen): marker via orthology, IEA based on PCNA (Hsa)
- Ccnd2 (cyclin D2): marker via orthology, IEA based on CCND2 (Hsa)
- Cd44 (CD44 molecule): marker via orthology, IEA based on CD44 (Hsa)
- Stat4 (signal transducer and activator of transcription 4): marker via orthology, IEA based on STAT1 (Hsa)
- Pak1 (p21 (RAC1) activated kinase 1): marker via orthology, IEA based on PAK1 (Hsa)
- Abcb1b (ATP-binding cassette, sub-family B member 1B): marker via orthology, IEA based on ABCB1 (Hsa)

Further genes annotated to more specific terms (9):
- Ezh2 (enhancer of zeste 2 polycomb repressive complex 2 subunit)
- Bmi1 (BMI1 proto-oncogene, polycomb ring finger)
- Vegfa (vascular endothelial growth factor A)
- Trim28 (tripartite motif-containing 28)
- Sall1 (spalt-like transcription factor 1)
- Six2 (SIX homeobox 2)
- Tek (TEK receptor tyrosine kinase)
- Pax6 (paired box 6)
- Suz12 (SUZ12 polycomb repressive complex 2 subunit)
